Abnormal renal glomerulus morphology
Homo sapiens, Human Phenotype Ontology gene annotations

A structural anomaly of the glomerulus.

Identifier: HP:0000095
Synonyms: Abnormality of renal glomerulus morphology; Morphologic abnormality of the renal glomerulus
Parent terms: is a Abnormal renal corpuscle morphology
Child terms with annotated genes: Glomerular sclerosis (114); Glomerulonephritis (120); Renal juxtaglomerular cell hypertrophy/hyperplasia (2); Abnormal glomerular mesangium morphology (51); Abnormal glomerular capillary morphology (2); Glomerulomegaly (1); Glomerular deposits (10); Abnormal glomerular basement membrane morphology (15); Multiple glomerular cysts (14); Glomerulopathy (41)

Genes with this phenotype in their diseases (1):
- SOX18 (SRY-box transcription factor 18): hypotrichosis-lymphedema-telangiectasia-renal defect syndrome (OMIM:137940)

Further genes annotated to more specific terms (219):
UBAC2, KIF1B, FOXC2, FCGR2B, EXOC3L2, COQ8B, INF2, TMEM127, KIRREL1, BANK1, SLC12A1, SDHAF2, SDHC, NPHS2, REN, IL12A, KANK2, CD81, TP53RK, MT-ND2, IRF5, CTLA4, TBC1D8B, NARS2, MME,
MTRR, YRDC, MDH2, NUP85, MMP1, IL10, NOS1AP, ZAP70, VPS33A, COL4A4, LAMB2, PTPN22, BSND, OAS2, ADA, MEFV, PGM3, ITGB4, SLC25A11, MIF, GAPVD1, HLA-DPB1, KCNE5, C1QA, WAS,
MAX, IGHG1, SLC7A7, ARHGAP24, TREX1, MT-TV, PXK, ERAP1, FAS, SPP1, TLR4, ALMS1, MYO1E, COL4A3, LACC1, PTPRO, NAA10, SLC37A4, DAAM2, NPHS1, FCGR2A, SMARCAL1, IL12A-AS1, TPRKB, IRAK1,
COL7A1, MT-TQ, FASLG, EMP2, IL6, MT-ATP6, TNFAIP3, ITGAM, DNASE1, UBE2L3, DNASE2, COPA, MT-TW, APOE, MYOCD, G6PC1, PLCE1, TAPBP, HLA-DRB1, CR2, AVIL, TNFSF4, C4A, SOCS1, LAGE3,
FH, ELP1, CEP83, COL4A5, MT-TH, CCR1, ANLN, MT-ND6, NUP93, MT-ND3, HNF1B, NUP160, NUP133, FOXP3, RET, TRPC6, CLCN5, IFNGR1, FAH, PRKCD, NUP107, TNIP1, CFH, GATA3, LAMA5,
NF1, SPRY2, NUP205, CD151, UMOD, APOL1, STAT4, WDR4, PRTN3, MECP2, NEK8, ARHGDIA, LMX1B, MT-TF, MTX2, FCGR3B, JAZF1, IL23R, NOP10, TRIM8, BLK, MAGI2, LPIN2, ETS1, PLEC,
ARPC5, MT-ND5, WT1, DNMT3A, MT-TK, SEC61A1, MT-CO3, SDHA, WDR19, KCNJ1, GGCX, NPHP3, PLD4, SCARB2, MMACHC, RNU7-1, CD2AP, COQ6, AMMECR1, MT-ND4, CASP10, APTX, LMNA, MT-TS1, FN1,
DNASE1L3, PSKH1, DLST, GLA, CLCNKB, OSGEP, WDR73, APOA4, DGKE, NUP37, ANKFY1, JAG1, HLA-DPA1, PDCD1, SGPL1, ITGA3, SDHD, MT-ND1, CFI, ZNFX1, KIAA0319L, COQ2, ACTN4, EPAS1, TLR7,
MT-CO2, LMNB2, PAX2, DKC1, VHL, SLC12A3, MT-CO1, JAK1, OCRL, KLRC4, MT-TL1, HLA-B, MT-TS2, CFHR5, C4B, SDHB, CRB2, ACSL4, MUC1
